Organism: Homo sapiens
Source: Harmonizome dataset CTD Gene-Chemical Interactions
Set type: chemical
Association: gene-chemical associations by manual literature curation
Measurement: association by literature curation

Genes (18):
- SCN10A (sodium voltage-gated channel alpha subunit 10)
- CACNA1A (calcium voltage-gated channel subunit alpha1 A)
- PARP1 (poly(ADP-ribose) polymerase 1)
- TP53 (tumor protein p53)
- MAPK3 (mitogen-activated protein kinase 3)
- CASP3 (caspase 3)
- BAX (BCL2 associated X, apoptosis regulator)
- BCL2 (BCL2 apoptosis regulator)
- CACNA1C (calcium voltage-gated channel subunit alpha1 C)
- MYC (MYC proto-oncogene, bHLH transcription factor)
- MAPK1 (mitogen-activated protein kinase 1)
- PPARG (peroxisome proliferator activated receptor gamma)
- RARA (retinoic acid receptor alpha)
- SP1 (Sp1 transcription factor)
- MMP9 (matrix metallopeptidase 9)
- CAT (catalase)
- CACNA1G (calcium voltage-gated channel subunit alpha1 G)
- MTF1 (metal regulatory transcription factor 1)

Gene list: Allethrin
Link: http://ctdbase.org/detail.go?type=chem&acc=D000487
